Organism: Mus musculus (genes given as human orthologs)
Source: Harmonizome dataset MPO Gene-Phenotype Associations
Set type: phenotype
Association: gene-phenotype associations from phenotyping studies of knockout mice
Measurement: association by various assays depending on phenotype

Genes (12):
- ACOT11 (acyl-CoA thioesterase 11)
- CERS6 (ceramide synthase 6)
- CRTC3 (CREB regulated transcription coactivator 3)
- GPD2 (glycerol-3-phosphate dehydrogenase 2)
- KL (klotho)
- LCLAT1 (lysocardiolipin acyltransferase 1)
- LPIN1 (lipin 1)
- MARK4 (microtubule affinity regulating kinase 4)
- NCOA3 (nuclear receptor coactivator 3)
- PLIN1 (perilipin 1)
- PPARG (peroxisome proliferator activated receptor gamma)
- PRKG1 (protein kinase cGMP-dependent 1)

Gene set: decreased brown fat cell lipid droplet size
reduction in the size of the multiple small droplets of triglycerides found in brown adipocytes (Mammalian Phenotype Ontology, MP_0009125)
Link: http://www.informatics.jax.org/searches/Phat.cgi?id=MP:0009125
